Organism: Homo sapiens
Source: Alliance of Genome Resources disease annotations
Evidence codes: IAGP association of genotype and phenotype

Associated genes (1):
- AARS1 (alanyl-tRNA synthetase 1): implicated, IAGP

Disease: Charcot-Marie-Tooth disease axonal type 2N
A Charcot-Marie-Tooth disease type 2 that has material basis in heterozygous mutation in the AARS gene on chromosome 16q21.
Identifier: DOID:0110177
Synonyms: autosomal dominant Charcot-Marie-Tooth disease type 2N; axonal Charcot-Marie-Tooth disease, autosomal dominant, type 2N; axonal Charcot-Marie-Tooth neuropathy, type 2N; CMT2N
Parent terms: is a Charcot-Marie-Tooth disease type 2; is a autosomal dominant disease
